Disease: psoriasis 15
Species: Rattus norvegicus
Database: Alliance of Genome Resources disease annotations
Description: A psoriasis characterized by pustular psoriasis that has material basis in heterozygous mutation in the AP1S3 gene on chromosome 2q36.1.
Identifier: DOID:0111281
Synonyms: AP1S3-RELATED CONDITION; PSORS15
Parent terms: is a psoriasis
Evidence codes: IEA electronic annotation

Associated genes (1):
- Ap1s3 (adaptor related protein complex 1 subunit sigma 3): implicated via orthology, IEA based on AP1S3 (Hsa)
